nuclear matrix
Homo sapiens, miEAA, miRPathDB GO Cellular component mature

microRNAs (21):
hsa-let-7c-3p, hsa-miR-101-3p, hsa-miR-144-3p, hsa-miR-149-5p, hsa-miR-186-5p, hsa-miR-191-5p, hsa-miR-193b-3p, hsa-miR-195-5p, hsa-miR-19a-3p, hsa-miR-200b-3p, hsa-miR-200c-3p, hsa-miR-34a-5p, hsa-miR-4536-5p, hsa-miR-486-3p, hsa-miR-505-5p, hsa-miR-520d-5p, hsa-miR-524-5p, hsa-miR-5689, hsa-miR-615-3p, hsa-miR-6760-3p, hsa-miR-8076
